Gene set: DNA recombination (GO:0006310)
Species: Danio rerio
Database: FishEnrichr library GO Biological Process 2018
Set type: genes annotated to a Gene Ontology biological process

Genes (15):
wrnip1, aicda, recql, supv3l1, msh2, recql5, wrn, rad51, rad52, exo1, msh3, ercc1, blm, recql4, dmc1
